Organism: Homo sapiens
Source: MSigDB 2026.2.Hs, KEGG MEDICUS pathways

Members (5):
FRMPD4, GRM1, GRM5, NCDN, TAMALIN

Set: KEGG_MEDICUS_REFERENCE_GRM1_5_INTERACTING_PARTNERS
Pathway Definition from KEGG: (NCDN,TAMALIN,FRMPD4) == GRM1/5. GRM1/5-interacting partners. Pathway ID: N01881. Pathway type: Reference. Pathway class: nt06544 Neuroactive ligand signaling.
Exact source: N01881
